Macrophages, Gut
Homo sapiens, singleCellBase

Papers: Single-Cell Genomic Characterization Reveals the Cellular Reprogramming of the Gastric Tumor Microenvironment | Tumor-promoting macrophages prevail in malignant ascites of advanced gastric cancer
Tissue: Gut

Markers, PMID 32060101 (2):
- CD163 (CD163 molecule)
- CD68 (CD68 molecule)

Markers, PMID 32060101 (3):
CD68, FCGR3A, CD14

Markers, PMID 33277616 (5):
CD14, CD163, CD68, CD80, CD86
